# negative regulation of canonical Wnt signaling pathway

Organism: Sus scrofa
Source: Gene Ontology annotations
Aspect: biological process
Evidence codes: IBA biological aspect of ancestor; IEA electronic annotation; ISS sequence or structural similarity

Any process that decreases the rate, frequency, or extent of the Wnt signaling pathway through beta-catenin, the series of molecular signals initiated by binding of a Wnt protein to a frizzled family receptor on the surface of the target cell, followed by propagation of the signal via beta-catenin, and ending with a change in transcription of target genes.

Genes annotated directly (4):
- AXIN1 (axin 1): involved in, IEA; IBA
- LOC102166225 (nephrocystin-4): involved in, IEA; IBA
- AXIN2 (axin 2): involved in, IEA; IBA
- SOX9 (SRY-box transcription factor 9): involved in, ISS

Genes annotated directly: involved in, IBA; IEA (22):
APC APC2 DAB2 DACT1 DACT3 DKK1 DKK2 DRAXIN EMD LRP4 MCC OTUD5 PTPRO SOX17 STK3 STK4 TCF7L2 TLE3 TMEM131L TMEM170B TMEM88 ZNRF3

Genes annotated directly: involved in, IBA (13):
DKK3 DKK4 DKKL1 FRMD8 GSK3A LZTS2 NOTUM TLE1 TLE2 TLE4 TLE7 TMEM278 TPBG

Genes annotated directly: involved in, IEA (45):
AMER1, AMER2, AMFR, APOE, BMP2, CCDC88C, CDON, CTNNB1, CTNNBIP1, CYLD, DAB2IP, EGR1, FERMT1, FRZB, FZD6, GLI3, GREM1, INVS, JADE1, KREMEN1, LATS1, LATS2, LIMD1, MAD2L2, MDK,
MESP1, NKD1, NKD2, NPHP3, PPP2CA, PRICKLE1, PTPRU, SDHAF2, SFRP1, SFRP2, SFRP4, SFRP5, SNAI2, SOST, SOX10, STK11, TLE5, WNT11, WNT5A, WWTR1

Identifier: GO:0090090
Synonyms: negative regulation of canonical Wnt receptor signaling pathway; negative regulation of canonical Wnt receptor signalling pathway; negative regulation of canonical Wnt-activated signaling pathway; negative regulation of Wnt receptor signaling pathway through beta-catenin
Parent terms: is a negative regulation of Wnt signaling pathway; is a regulation of canonical Wnt signaling pathway
Regulates: negatively regulates canonical Wnt signaling pathway
